Organism: Homo sapiens
Source: miEAA, miRTarBase mature

microRNAs (5):
hsa-miR-125b-1-3p, hsa-miR-148b-3p, hsa-miR-335-5p, hsa-miR-34a-5p, hsa-miR-9-5p

microRNA set: BIK
